Organism: Homo sapiens
Source: miEAA, miRTarBase mature

microRNAs (3):
- hsa-miR-1914-5p
- hsa-miR-10a-5p
- hsa-miR-744-5p

microRNA set: TRAPPC12
